Gene set: PMC6961210-mmc4.xlsx-Prostate UP-Ensembl Gene ID
Species: Homo sapiens
Database: Enrichr library Rummagene signatures
Study: PMC6961210
Set type: gene sets mined from supplementary tables of open-access papers
Resource: https://rummagene.com/

Labelled up (830):
ABCA9, ABCB1, ABI3BP, ACAP1, ACTA2, ADAM19, ADAM28, ADAM33, ADAM8, ADAMTS1, ADAMTS10, ADAMTS12, ADAMTS2, ADAMTS5, ADAMTS7, ADAMTSL1, ADAMTSL4, ADAP2, ADCY7, ADGRE2, ADGRE5, AEBP1, AHR, AIF1, AKNA,
ALDH1L2, ALOX5AP, AMOTL2, AMPD3, ANGPT1, ANKDD1A, ANKRD29, ANTXR1, ANXA5, AP1S2, AP5B1, APOBR, APOL1, APOL2, APOL3, APOL4, APPL2, AQP9, ARHGAP24, ARHGAP30, ARHGAP4, ARHGAP45, ARHGAP9, ARHGDIB, ARHGEF1,
ARHGEF17, ARHGEF25, ARHGEF40, ARHGEF6, ARID5A, ARMCX1, ARMCX4, ARPC1B, ARPC3, ARPC5, ARRB2, ARSJ, ATG16L2, ATOH8, ATP2B4, B2M, B3GALT2, BCL2A1, BDKRB1, BDNF, BGN, BIN2, BMERB1, BMPER, BMPR2,
BNC2, BST1, BTBD19, BTG1, C1QTNF7, C1R, C5AR1, C7, CACNA1C, CALD1, CALHM2, CALHM5, CALHM6, CAP1, CARD6, CASP4, CASP5, CASP8, CCDC149, CCDC50, CCDC80, CCDC88B, CCL2, CCN1, CCN2,
CCNL1, CCR1, CCR2, CCR5, CD1D, CD248, CD274, CD300A, CD300C, CD300LF, CD302, CD33, CD37, CD44, CD52, CD53, CD68, CD69, CD74, CD84, CD86, CD93, CDC14B, CDC14C, CDC42EP3,
CDH11, CEACAM3, CEACAM4, CELF2, CEMIP, CEP126, CERKL, CFP, CHST11, CIDEB, CIITA, CLDN11, CLDN5, CLEC12A, CLEC7A, CLIC4, CLMP, CMTM3, CMTM7, CNPY3, CNTN3, COL12A1, COL14A1, COL15A1, COL16A1,
COL1A1, COL1A2, COL4A1, COL4A2, COL5A2, COL6A1, COL6A2, COL6A3, COPZ2, CORO2B, CORO7, COTL1, CPXM2, CRIM1, CRIP1, CRISPLD2, CSF1, CSF3R, CSGALNACT2, CSPG4, CST7, CTF1, CTHRC1, CTIF, CTSF,
CTSK, CTSW, CUEDC1, CXCR4, CYBA, CYBRD1, CYGB, CYP2U1, CYSLTR1, CYTH4, CYTIP, DAB2, DAZAP2, DBH, DCN, DCUN1D3, DDAH1, DDR2, DEF6, DENND2A, DENND2B, DENND2D, DENND3, DENND5A, DGLUCY,
DIP2C, DIXDC1, DLC1, DNAJB4, DOCK2, DOK1, DOK2, DRAM1, DSE, DSEL, DSTN, DTX3, DUSP1, DUSP6, EDA2R, EDNRA, EFEMP1, EFEMP2, EFHD2, EFS, EHD2, ELF4, ELN, EMB, EMILIN1,
EML1, EMP3, EPHA3, EPS8, ERAP1, EVC, EVC2, EVI2A, EVI2B, EXT1, F2R, FAM114A1, FAM13C, FAM228B, FAM78A, FAP, FARP1, FAS, FAT4, FBLIM1, FBLN5, FBN1, FBXL7, FCER1G, FCGR2A,
FCGR2B, FCGR2C, FCN1, FCN2, FERMT3, FES, FFAR2, FGD2, FGF2, FGF7, FGR, FIBIN, FKBP9, FLI1, FMNL1, FMO2, FMOD, FN1, FOSL2, FOXL1, FOXN3, FPR1, FRAT1, FRMD6, FSTL1,
GAB3, GABBR1, GALNT15, GAPT, GAS6, GASK1B, GEM, GGT5, GJA4, GLIPR1, GLIPR2, GLT8D2, GMFG, GNAI2, GNAQ, GPR132, GPR173, GPR183, GPR34, GPR65, GPRASP1, GPSM3, GRAMD2B, GREM1, GRK2,
GRK5, GSTM1, GSTM2, GSTM5, GUCY1A1, HACD4, HAS2, HCAR2, HCAR3, HCLS1, HCST, HECTD2, HEG1, HK3, HLA-DMA, HLA-DMB, HLA-DQB1, HLA-DQB2, HLA-DRA, HLA-DRB1, HLA-DRB3, HLA-DRB4, HLA-DRB5, HOXB2, HOXD3,
HRH1, HSD17B11, HSH2D, HSPA12B, HTRA1, HVCN1, ICAM2, IFI30, IFITM2, IFITM3, IFNAR2, IFNGR1, IFNGR2, IGFBP4, IGFBP5, IGSF6, IL10RA, IL10RB, IL12RB1, IL17RA, IL1R1, IL27RA, IL2RG, INHBA, INMT,
INPP5D, IRAG1, IRAK3, IRAK4, IRF1, IRF8, IRF9, ISLR, ITGA1, ITGA10, ITGA11, ITGA8, ITGA9, ITGAL, ITGAM, ITGAX, ITGB1, ITGB2, ITGBL1, JAK3, JAM2, JAM3, JCAD, KANK2, KCNAB1,
KCNAB2, KCNE4, KCNK2, KCNT2, KCTD10, KLF2, KLF6, KLF7, KLHDC1, LACTB, LAIR1, LAIR2, LAMA2, LAMB2, LAPTM5, LAT2, LAYN, LCP1, LDB2, LEPROT, LGALS9, LGALS9B, LGALS9C, LHFPL6, LILRA1,
LILRA2, LILRA3, LILRA4, LILRA6, LILRB1, LILRB2, LILRB5, LIMD2, LMO2, LMOD1, LOX, LOXL1, LOXL2, LPAR1, LPP, LRCH2, LRMDA, LRP1, LRP12, LRRC25, LRRC32, LRRN3, LRRN4CL, LST1, LTB,
LTBP1, LTBP2, LUM, LY96, MAMDC2, MAN2B1, MAP3K3, MAP3K8, MATN2, MBOAT7, MCEMP1, MCL1, MEDAG, MEIS1, MEIS2, MERTK, MFAP4, MFSD1, MGP, MICAL1, MILR1, MKX, MLKL, MMP19, MMP2,
MNDA, MOXD1, MPDZ, MPEG1, MR1, MRAS, MRC2, MRGPRF, MS4A4A, MS4A4E, MS4A6A, MS4A6E, MS4A7, MSL3, MSRB3, MX1, MX2, MXRA7, MXRA8, MYADM, MYD88, MYL9, MYLK, MYO1G, MYOCD,
N4BP2L1, NABP1, NAV1, NCAM1, NCF1, NCF1B, NCF1C, NCF4, NCKAP1L, NEK7, NFAM1, NFASC, NFATC4, NFIB, NFKBIZ, NGF, NHS, NID2, NIPAL3, NLGN2, NLRC5, NLRP1, NLRP3, NMI, NOD2,
NOVA1, NPHP3, NPR2, NR2F1, NR2F2, NRP1, NRP2, NRROS, NRSN2, NTF3, NTM, NTNG1, NXPH3, OAS1, OGN, OLFML2B, OMD, OSCAR, OSMR, OXTR, P2RX7, P3H3, PABPC5, PAMR1, PARD3B,
PARP10, PARVA, PARVG, PBX2, PCBP4, PCDH18, PCDHB10, PCDHB9, PCDHGA11, PCDHGA12, PCDHGA2, PCDHGA9, PCDHGB7, PCOLCE, PCP4, PDCD1LG2, PDE1C, PDE5A, PDE7B, PDGFC, PDGFD, PDGFRA, PDGFRB, PDLIM4, PDZRN3,
PDZRN4, PEAK1, PEAR1, PENK, PGM5, PGS1, PHF11, PHF21A, PHLDB1, PID1, PIK3AP1, PIK3R5, PKD2, PLCB2, PLCB4, PLEK, PLEKHA4, PLEKHH2, PLEKHO1, PLEKHO2, PLPP3, PLSCR4, PODN, PPM1F, PPP1R14A,
PPP1R18, PRAM1, PRDM1, PRELP, PRICKLE1, PRICKLE2, PRKG1, PRR16, PRRX1, PRRX2, PSMB8, PSMB9, PSTPIP2, PTAFR, PTGER2, PTGER4, PTGFR, PTGIR, PTGIS, PTGS1, PTPN21, PTPN22, PTPN6, PTPRE, PTPRG,
PYCARD, PYHIN1, QPCT, QSOX1, RAB23, RAB27A, RAB31, RAB37, RAC2, RASAL3, RASGEF1B, RASGRP2, RASGRP4, RASL12, RASSF3, RASSF4, RBFOX2, RBMS1, RBMS2, RBMS3, RBPMS, RCBTB2, RCN3, RCSD1, RECK,
RELT, RENBP, RERG, RGL1, RGMB, RGS14, RGS19, RGS5, RHOH, RHOJ, RIC3, RILPL2, RIMS2, RIN2, RIN3, RIPK3, RNASE6, RNASET2, RND3, RNF130, RNF146, RNF24, RP2, RPS6KA1, RRAS,
RTL8A, RTL8B, RTL8C, RTP4, RUNX1, RUNX3, RUSC2, S100A4, S1PR3, S1PR4, SAMHD1, SAMSN1, SASH1, SASH3, SAT1, SBSPON, SCARF1, SCARF2, SCIMP, SCN7A, SCRG1, SDC3, SDCBP, SEC31B, SEMA3D,
SEMA4A, SEMA5A, SEPTIN11, SERPINB8, SGCB, SGCE, SGIP1, SH2D3C, SH3BGRL, SH3BGRL3, SH3BP1, SH3BP2, SH3PXD2A, SH3RF3, SHROOM4, SIGLEC1, SIGLEC14, SIGLEC24P, SIGLEC5, SIGLEC6, SIGLECL1, SIPA1, SLC15A3, SLC15A4, SLC22A15,
SLC25A27, SLC27A1, SLC38A11, SLC45A4, SLIT3, SMOC2, SMTN, SNAI2, SNED1, SNX18, SNX20, SNX21, SNX33, SOCS5, SPARC, SPATA13, SPI1, SPOCD1, SPRED1, SPRY1, SRGN, SRPX, SRPX2, SSC5D, SSPN,
ST3GAL5, ST6GALNAC5, STAB1, STARD13, STAT2, STAT5A, STAT5B, STAT6, STING1, STK32A, STON1, STON1-GTF2A1L, STX11, SULF1, SUSD5, SVEP1, SYK, SYNC, SYNM, TAGAP, TAGLN, TAP1, TBC1D10C, TBC1D2B, TBX3,
TBXAS1, TCAF1, TCF4, TFEC, TGFB1I1, TGFB3, THBS2, TIMP1, TIMP2, TIMP3, TMC8, TMEM100, TMEM158, TMEM170B, TMEM200B, TMEM204, TMEM273, TMEM47, TMEM71, TMIE, TNC, TNFAIP8, TNFRSF11B, TNFRSF14, TNFRSF1B,
TNFSF12, TNFSF12-TNFSF13, TNFSF13B, TNS2, TNXA, TNXB, TREM2, TRIB1, TRIB2, TRIOBP, TRPV2, TSHZ3, TSPAN32, TSPYL4, TTC8, TWSG1, TXNDC15, TYMP, TYROBP, UACA, UBA7, UBE2L6, USF1, USHBP1, USP4,
USP53, VAMP5, VASH1, VASN, VASP, VEGFC, VEGFD, VGLL3, VIM, VSIR, VSTM4, WAS, WDFY2, WIPF1, WNT5A, WTIP, WWTR1, XYLT1, ZBTB4, ZCCHC24, ZFP2, ZFP36L2, ZMAT1, ZNF112, ZNF25,
ZNF471, ZNF521, ZNF846, ZRSR2, ZRSR2P1
